Gene list: Ulcerative Colitis
Species: Homo sapiens
Database: Enrichr library GeDiPNet 2023
Set type: genes associated with a disease
Resource: http://gedipnet.bicnirrh.res.in/

Genes (261):
ABCB1, ACTA2, ACTR1A, ADAD1, ADCY3, ADCY7, ADGRL2, AHR, AMZ1, ANKRD30A, ANKRD55, ANTXR2, APEH, ARPC2, ASAP2, ATG16L1, ATG5, ATXN2, ATXN2L, BACH2, BANK1, BLTP1, BRD2, BSN, C17orf67,
C1orf141, CAMK2A, CARD9, CARINH, CASP3, CCHCR1, CCL20, CCNY, CCR5AS, CCR6, CD226, CD28, CD40, CD6, CDH1, CDH3, CDKAL1, CELSR3, CEP43, CFB, CHP1, CIT, CLEC16A, CMC1, CPEB4,
CRB1, CREM, CXCL8, CXCR1, CXCR2, CYP21A2, CYTH1, DAG1, DAP, DEFA5, DEFA6, DELEC1, DENND1B, DNMT3A, DPH5, DUSP16, DUSP29, ECM1, EEF1AKMT2, ERAP1, ERAP2, ERN1, ETS1, FAM177A1, FCGR2A,
FIBP, FNBP1, FNDC3A, FUT2, GAL3ST2, GATD3, GBA1LP, GCKR, GHRL, GLYAT, GNA12, GPR18, GPR35, GPR65, GSDMB, HDAC7, HERC2, HIPK1, HLA-DQA1, HLA-DRA, HLA-DRB1, HLA-DRB9, HNF4A, HORMAD2, HSPA1L,
ICAM1, ICOSLG, IFIH1, IFNG-AS1, IFNGR2, IGF2-AS, IKZF1, IL10, IL10RA, IL10RB, IL12B, IL17REL, IL18R1, IL18RAP, IL19, IL1B, IL1R1, IL1R2, IL23R, IL26, IL27, IL2RA, IL6, IL6R, IL7R,
INAVA, INS-IGF2, INTS11, IRF5, IRGM, ITGAL, JAK2, JAZF1, KEAP1, KIF21B, KSR1, LAMB1, LINC00484, LINC00598, LINC00824, LINC00993, LINC01147, LINC01250, LINC01475, LINC01620, LINC01804, LINC02213, LINC02863, LITAF, LRRK2,
LSP1, LTF, LURAP1L, MAML2, MASP2, MMP24OS, MMP9, MPO, MSH5, MSH5-SAPCD1, MST1, MYRF, NDFIP1, NFATC1, NFKB1, NKD1, NKX2-3, NOD2, NOS2, NOTCH1, NPEPPS, NR5A2, NRAD1, NXPE1, ORMDL3,
OSMR, OTUD3, PARK7, PITX1-AS1, PKIG, PLAU, PLCG2, PLCL1, PNKD, PPP2R3C, PRDM1, PRKCB, PRKCQ, PROCR, PRRC2A, PSMG1, PTGIR, PTPN2, PTPN22, PTPRC, PUS10, RAVER1, RDX, REL-DT, RELA,
RGS14, RIC8B, RIPK2, RMI2, RPS6KB1, RTEL1, RTEL1-TNFRSF6B, RTF1, SBNO2, SEMA6D, SETD1A, SFMBT1, SH2B3, SIRAL2, SKAP2, SLC11A1, SLC26A3, SLC39A11, SLC44A4, SLC68A1, SLC9A8, SMAD3, SP140, SPHK1, SPMIP7,
STAT3, STAT4, STK11, SUOX, TCF4, TET2, TEX41, THADA, TLR4, TMBIM1, TMEM258, TNF, TNFAIP3, TNFRSF14, TNFRSF1A, TNFRSF6B, TNFSF15, TNIP1, TNXB, TOM1, TRAF3IP2-AS1, TRIM15, TSPAN14, TYK2, UBAC2,
UBASH3A, UBE2L3, UQCR10, VCAM1, ZFP90, ZGPAT, ZMIZ1, ZNF300, ZNF365, ZNF831, ZPBP2
